Organism: Mus musculus
Source: Gene Ontology annotations
Aspect: biological process
Evidence codes: IDA direct assay; ISO sequence orthology

Genes annotated directly (1):
- Sirt5 (sirtuin 5): involved in, IDA PMID:24703693; ISO

GO term: protein demalonylation
The removal of a malonyl group (CO-CH2-CO), from an amino acid residue within a protein or peptide.
Identifier: GO:0036046
Parent terms: is a protein deacylation
Child terms with annotated genes: peptidyl-lysine demalonylation (1)
